regulation of corticotropin-releasing hormone secretion
Macaca mulatta, Gene Ontology annotations

Any process that modulates the frequency, rate or extent of corticotropin-releasing hormone secretion.

Identifier: GO:0043397
Synonyms: regulation of corticotropin-releasing factor secretion; regulation of CRF secretion; regulation of CRH secretion
Parent terms: is a regulation of peptide hormone secretion
Regulates: regulates corticotropin-releasing hormone secretion
Child terms with annotated genes: positive regulation of corticotropin-releasing hormone secretion (1)
Aspect: biological process
Evidence codes: IEA electronic annotation

Genes annotated directly (1):
- HTR2C (5-hydroxytryptamine receptor 2C): involved in, IEA

Further genes annotated to more specific terms (1):
TNFSF11
